Compound: N-Formyl-Met-Leu-Phe
Species: Homo sapiens
Database: DSigDB
Evidence: text mining of abstracts

Genes named with it (41):
- IRF6 (interferon regulatory factor 6): PMID 23068273, 20724426, 22396620, 21115122, 22581932, 21664406
- RAC2 (Rac family small GTPase 2): PMID 23219814, 20953490, 20858461, 22815290, 21795685, 22588279
- MMP8 (matrix metallopeptidase 8): PMID 22050547, 22050547, 22010205, 24997298, 21192818
- IL6 (interleukin 6): PMID 22197007, 22040874, 23681910, 21679918, 23420671, 20466401
- MPO (myeloperoxidase): PMID 23068273, 23057425, 23057425, 19891970, 23259992, 23677263
- PRRT2 (proline rich transmembrane protein 2): PMID 22510297, 23978569, 20074642, 24211111, 24672638, 24035907
- TRIM27 (tripartite motif containing 27): PMID 24285541, 21372136, 21372136, 23873933, 23276447, 19250699
- IL12B (interleukin 12B): PMID 22116825, 22197007, 21398608, 21398608, 23029153, 22964301
- ATP8A2 (ATPase phospholipid transporting 8A2): PMID 22788849, 23182888, 22445356, 21841534, 24672638
- GNE (glucosamine (UDP-N-acetyl)-2-epimerase/N-acetylmannosamine kinase): PMID 21059848, 24430002, 24402214, 23259992, 20536740, 23762165
- ROS1 (ROS proto-oncogene 1, receptor tyrosine kinase): PMID 20005303, 22363629, 21233411, 24211111, 20708598
- DDR2 (discoidin domain receptor tyrosine kinase 2): PMID 20675913, 21097543, 23233663, 23233663, 22484311, 20599799
- EPHB2 (EPH receptor B2): PMID 19697996, 21037077, 23238745, 23447687, 20693286, 19839729
- ITGB2 (integrin subunit beta 2): PMID 20421794, 20032292, 22040874, 23603769, 21970746, 23324884
- IL4 (interleukin 4): PMID 22342218, 23185575, 22178636, 19854263, 20943043
- DECR1 (2,4-dienoyl-CoA reductase 1): PMID 20691112, 22581932, 20018626, 22678913, 22510297, 21699462
- PRDX2 (peroxiredoxin 2): PMID 23847603, 24808183, 20945388, 22484311, 22484311, 24035907
- CXCR1 (C-X-C motif chemokine receptor 1): PMID 21039475, 21039475, 21275387, 21275387, 20005258, 20005258
- POLD4 (DNA polymerase delta 4, accessory subunit): PMID 21653232, 20149782, 21233411, 23203767, 22484311, 20094750
- MMP9 (matrix metallopeptidase 9): PMID 21394287, 22010205, 24997298, 22413009, 20479083, 20479083
- PTK2B (protein tyrosine kinase 2 beta): PMID 24808183, 22226146, 22510297, 20693286, 20693286, 20507587
- ICAM1 (intercellular adhesion molecule 1): PMID 23442854, 23442854, 24876676, 21970746, 20178722, 24211111
- FPR1 (formyl peptide receptor 1): PMID 24285541, 24285541, 21228377, 21372136, 23873933, 23276447
- AURKB (aurora kinase B): PMID 23058012, 21097543, 23420671, 20693286, 20483741
- HSH2D (hematopoietic SH2 domain containing): PMID 24285541, 21398608, 23160941, 22964301, 23568778
- CYCS (cytochrome c, somatic): PMID 22050547, 21671367, 22178681, 22380651, 24771458, 19839729
- CD63 (CD63 molecule): PMID 20691696, 19887118, 21945198, 20013029, 20412314, 22917930
- C5AR1 (complement C5a receptor 1): PMID 20361228, 21039475, 22410002, 20473789, 20229683
- TLR4 (toll like receptor 4): PMID 25067987, 21071337, 23581989, 22964301, 24956481
- SELL (selectin L): PMID 22768936, 19669698, 20724426, 23681910, 23681910, 24997298
- CSF2 (colony stimulating factor 2): PMID 21086186, 22640922, 22581932, 23747655, 21106848, 19854263
- OPTN (optineurin): PMID 22152986, 19539964, 22816782, 23904438, 24370750, 24370750
- POTEF (POTE ankyrin domain family member F): PMID 24389043, 19574534, 21795685, 22588279, 22778269, 20149782
- ITGAL (integrin subunit alpha L): PMID 24355223, 20032292, 21970746, 21233413, 23446563, 21193407
- TNF (tumor necrosis factor): PMID 20729202, 21394287, 22342218, 21115122, 20675913, 23058012
- IL27 (interleukin 27): PMID 22197007, 23203922, 23203922, 20883313, 20883313
- ALOX5 (arachidonate 5-lipoxygenase): PMID 22659487, 22204798, 21169551, 21169551, 20926984
- CYSLTR2 (cysteinyl leukotriene receptor 2): PMID 24808183, 21804015, 20032476, 21192818, 24268109
- MAPK3 (mitogen-activated protein kinase 3): PMID 20032476, 21394287, 21106848, 20149782, 20693286, 20693286
- ABCA1 (ATP binding cassette subfamily A member 1): PMID 20032476, 21037077, 22036725, 20599799, 20094750
- SLC7A1 (solute carrier family 7 member 1): PMID 22640922, 19912111, 23237188, 23330081, 22319253
